# sphingosine biosynthetic process

Organism: Bos taurus
Source: Gene Ontology annotations
Aspect: biological process
Evidence codes: IBA biological aspect of ancestor; IEA electronic annotation; ISS sequence or structural similarity

The chemical reactions and pathways resulting in the formation of sphingosine (sphing-4-enine), trans-D-erytho-2-amino-octadec-4-ene-1,3-diol, a long chain amino diol sphingoid base that occurs in most sphingolipids in animal tissues.

Genes annotated directly (4):
- ACER1 (alkaline ceramidase 1): involved in, IBA; IEA
- ASAH1 (N-acylsphingosine amidohydrolase 1): involved in, ISS; IEA
- SPTLC1 (serine palmitoyltransferase long chain base subunit 1): involved in, IBA
- ACER2 (alkaline ceramidase 2): involved in, IBA; IEA

Genes annotated directly: involved in, IEA (6):
ACER3 ASAH2 GBA1 SPHK2 SPTSSA SPTSSB

Identifier: GO:0046512
Synonyms: sphingosine anabolism; sphingosine biosynthesis; sphingosine formation; sphingosine synthesis
Parent terms: is a sphingosine metabolic process; is a diol biosynthetic process; is a sphingoid biosynthetic process
